# cytosolic tRNA wobble base thiouridylase complex

Organism: Escherichia coli K-12
Source: Gene Ontology annotations
Aspect: cellular component
Evidence codes: IBA biological aspect of ancestor; IPI physical interaction

A complex of two proteins involved in the thiolation of uridine 34 (U34) of tRNAs decoding two-family box triplets.

Genes annotated directly (2):
- mnmE (5-carboxymethylaminomethyluridine-tRNA synthase GTPase subunit): part of, IPI PMID:17062623
- mnmG (5-carboxymethylaminomethyluridine-tRNA synthase subunit MnmG): part of, IPI PMID:17062623; IBA

Identifier: GO:0002144
Parent terms: is a intracellular protein-containing complex; is a sulfurtransferase complex
